Organism: Mus musculus
Source: miEAA, miRTarBase mature

microRNAs (10):
- mmu-miR-9-5p
- mmu-miR-17-5p
- mmu-miR-340-5p
- mmu-miR-210-3p
- mmu-miR-124-3p
- mmu-miR-140-5p
- mmu-miR-149-5p
- mmu-miR-34b-5p
- mmu-miR-27b-3p
- mmu-miR-15a-5p

microRNA set: Cxcl12
